# MP_CHRONIC_INFLAMMATION

Organism: Mus musculus
Source: MSigDB 2026.2.Mm, Mammalian Phenotype Ontology

persistent inflammatory response, often caused by persistent infection or during an autoimmune response

Members (75):
Adam7 Agpat2 Aire Bccip Bmp5 Bmp8a Ccr1 Ccr7 Cebpb Clec4d Ctsl Cybb Esr1 Fdxr Fen1 Gstz1 Hmox1 Hnf1b Hr Ifih1 Ikzf4 Il10 Il13 Il17a Il17f
Il1rl1 Il1rn Il21r Il23a Il31ra Il4 Il4ra Il5 Il9 Inha Jak3 Krt8 Lat Lipa Mfge8 Mmp8 Ncf1 Ncoa5 Nfkbia Nlrp3 Notum Oma1 Pip4k2c Plat Plau
Plaur Plcg2 Ppm1d Prss3b Pstpip2 Ptges Ptpn6 Rabgef1 Rc3h1 Rgs16 Scd1 Sh2d1a Slc19a3 Smg1 Spag11a Spp1 Tnfaip8l2 Tnfrsf1a Tpx2 Trp73 Tusc2 Uox Zap70 Zc3h12a Zfp14

Exact source: MP:0002499
